Organism: Homo sapiens
Source: Enrichr library Orphanet Augmented 2021
Set type: genes associated with a disease
Resource: http://www.orphadata.org/

Genes (102):
- HDLBP (high density lipoprotein binding protein)
- CARD10 (caspase recruitment domain family member 10)
- TUBB4B (tubulin beta 4B class IVb)
- ZBTB45P2 (zinc finger and BTB domain containing 45 pseudogene 2)
- ADAM9 (ADAM metallopeptidase domain 9)
- ALDH18A1 (aldehyde dehydrogenase 18 family member A1)
- NR2F2 (nuclear receptor subfamily 2 group F member 2)
- SEC61A1 (SEC61 translocon subunit alpha 1)
- GPX8 (glutathione peroxidase 8 (putative))
- TFG (trafficking from ER to golgi regulator)
- TXNDC5 (thioredoxin domain containing 5)
- PTPRF (protein tyrosine phosphatase receptor type F)
- LRP5 (LDL receptor related protein 5)
- TEAD3 (TEA domain transcription factor 3)
- ADGRG6 (adhesion G protein-coupled receptor G6)
- MID1 (midline 1)
- MYO1B (myosin IB)
- SPR (sepiapterin reductase)
- RAI14 (retinoic acid induced 14)
- S100A16 (S100 calcium binding protein A16)
- KDELR2 (KDEL endoplasmic reticulum protein retention receptor 2)
- CANX (calnexin)
- RPN1 (ribophorin I)
- JPT2 (Jupiter microtubule associated homolog 2)
- PDIA4 (protein disulfide isomerase family A member 4)
- LRIG3 (leucine rich repeats and immunoglobulin like domains 3)
- CTNND1 (catenin delta 1)
- TSPAN6 (tetraspanin 6)
- TANC1 (tetratricopeptide repeat, ankyrin repeat and coiled-coil containing 1)
- TM4SF1 (transmembrane 4 L six family member 1)
- TEAD4 (TEA domain transcription factor 4)
- UAP1 (UDP-N-acetylglucosamine pyrophosphorylase 1)
- FAM114A1 (family with sequence similarity 114 member A1)
- RPN2 (ribophorin II)
- BAIAP2L1 (BAR/IMD domain containing adaptor protein 2 like 1)
- SDC1 (syndecan 1)
- POFUT1 (protein O-fucosyltransferase 1)
- NECTIN2 (nectin cell adhesion molecule 2)
- GNG12 (G protein subunit gamma 12)
- UGDH (UDP-glucose 6-dehydrogenase)
- NHSL3 (NHS like 3)
- LRRC8E (leucine rich repeat containing 8 VRAC subunit E)
- TMEM54 (transmembrane protein 54)
- KRT18 (keratin 18)
- CD151 (CD151 molecule (Raph blood group))
- MET (MET proto-oncogene, receptor tyrosine kinase)
- LRRC59 (leucine rich repeat containing 59)
- PRR15 (proline rich 15)
- YES1 (YES proto-oncogene 1, Src family tyrosine kinase)
- DSG2 (desmoglein 2)
- PERP (p53 apoptosis effector related to PMP22)
- LAMB1 (laminin subunit beta 1)
- MECOM (MDS1 and EVI1 complex locus)
- RHOC (ras homolog family member C)
- YAP1 (Yes1 associated transcriptional regulator)
- TSPAN1 (tetraspanin 1)
- GATA6 (GATA binding protein 6)
- CCN1 (cellular communication network factor 1)
- STT3A (STT3 oligosaccharyltransferase complex catalytic subunit A)
- P4HA2 (prolyl 4-hydroxylase subunit alpha 2)
- ARPC1A (actin related protein 2/3 complex subunit 1A)
- TUBA1C (tubulin alpha 1c)
- PKP3 (plakophilin 3)
- MORF4L2 (mortality factor 4 like 2)
- PPIC (peptidylprolyl isomerase C)
- TOM1L1 (target of myb1 like 1 membrane trafficking protein)
- KRT19 (keratin 19)
- TMED10 (transmembrane p24 trafficking protein 10)
- COPB2 (coat protein complex I subunit beta 2)
- ERGIC3 (ERGIC and golgi 3)
- TMED2 (transmembrane p24 trafficking protein 2)
- SH2D4A (SH2 domain containing 4A)
- EXT2 (exostosin glycosyltransferase 2)
- PDIA3 (protein disulfide isomerase family A member 3)
- EPHA2 (EPH receptor A2)
- FERMT1 (FERM domain containing kindlin 1)
- SURF4 (surfeit 4)
- CALU (calumenin)
- FLNB (filamin B)
- STEAP1 (STEAP family member 1)
- TSPAN12 (tetraspanin 12)
- GPR39 (G protein-coupled receptor 39)
- PRDX4 (peroxiredoxin 4)
- KRT8 (keratin 8)
- TWF1 (twinfilin actin binding protein 1)
- CTNNA1 (catenin alpha 1)
- SEMA3F (semaphorin 3F)
- RHBDF1 (rhomboid 5 homolog 1)
- DDOST (dolichyl-diphosphooligosaccharide--protein glycosyltransferase non-catalytic subunit)
- COPG1 (coat protein complex I subunit gamma 1)
- PLOD2 (procollagen-lysine,2-oxoglutarate 5-dioxygenase 2)
- ID1 (inhibitor of DNA binding 1)
- PDIA6 (protein disulfide isomerase family A member 6)
- ARHGEF16 (Rho guanine nucleotide exchange factor 16)
- SNX7 (sorting nexin 7)
- FKBP9 (FKBP prolyl isomerase 9)
- ARF4 (ARF GTPase 4)
- LIMA1 (LIM domain and actin binding 1)
- KDELR3 (KDEL endoplasmic reticulum protein retention receptor 3)
- VANGL1 (VANGL planar cell polarity protein 1)
- AJUBA (ajuba LIM protein)
- P4HB (prolyl 4-hydroxylase subunit beta)

Set: Acute myeloid leukemia with inv(3)(q21q26.2) or t(3;3)(q21;q26.2) ORPHA:402020
